Organism: Homo sapiens
Source: Harmonizome dataset KEGG Pathways
Set type: pathway
Association: protein-pathway associations from curated pathways
Measurement: association by literature curation

Genes (11):
BMAL1, CLOCK, CRY1, CRY2, CSNK1D, CSNK1E, NPAS2, NR1D1, PER1, PER2, PER3

Gene set: circadian rhythm
The regular recurrence, in cycles of about 24 hours, of biological processes or activities, such as sensitivity to drugs and stimuli, hormone secretion, sleeping, and feeding. (Experimental Factor Ontology, EFO_0004354)
Link: http://www.genome.jp/kegg/pathway/hsa/hsa04710.html
